Organism: Homo sapiens
Source: Harmonizome dataset TargetScan Predicted Conserved microRNA Targets
Set type: microRNA
Association: target gene-microRNA associations predicted using conserved miRNA seed sequences
Measurement: association by computational motif search

Genes (202):
RCC2, IGF2BP3, CLIC4, ZC4H2, MIER1, DDX24, THNSL1, COG6, ZNF184, JARID2, USP1, FRK, INO80, STRN4, C6orf62, SEC11A, PLAGL2, POU2AF1, ITPRIPL2, RAP2A, SPRING1, LSM14B, C2CD2L, AP4E1, IREB2,
STK39, FXR2, CMPK1, TCF24, CERS2, RICTOR, COPS2, GALNT7, PHF21A, U2SURP, ZBTB21, RBBP6, CDK2AP2, ASH1L, TVP23B, UPP2, TVP23C, DEFB132, SLC25A30, TUB, CELF1, TRAFD1, ZNF800, MTF2, SMIM8,
SLC5A6, ORMDL3, PPP2CB, KITLG, NPEPPS, CASD1, ADAMTS4, ELK4, MMGT1, S100A16, KAT6B, RALGPS2, KLHL24, ADAM12, TMBIM6, ARSB, CGGBP1, TLNRD1, FBXO11, IPO8, SCAF11, DLX6, CLMN, ATXN7, MTA2,
NIPBL, BLCAP, RPP25, BEND4, ARIH2, MATR3, IPO5, TFAP2A, PPP2R5E, OGT, MYT1, NXPH1, CCDC6, MIS12, MBNL3, LIMCH1, ATRN, SERTAD2, DPF2, SIDT2, RAB5B, FOXO4, PYGO2, PAX7, SYNCRIP,
NDUFB4, BAGE2, BAGE3, NRXN3, ACTC1, MARCKS, DHCR24, CDC50A, EFR3A, LDLRAD3, MFSD11, C1QL3, RFC1, ASPHD2, SMARCD1, RIOK3, MAP2K7, ANKFY1, IRAG1, ADAMTSL3, TCF12, SLC39A14, SNX1, NLGN1, MYO10,
AEBP2, TRAF3, FAM222B, CHST12, PDGFB, MICOS10, LRP4, CHAMP1, PIPOX, SRD5A3, RMP64, PYM1, INSR, SELENOI, FAM76A, KCNN1, ZNF516, STK24, TMEM123, KDM7A, MAP3K3, ZNF831, FUT9, CTTNBP2NL, PTPRD,
FAF2, ZNF827, BNC1, BMPR1B, EPHA3, FOXP2, ARHGAP5, CDKAL1, MAFG, GRM5, KPNA1, HAPLN1, NPR3, SHANK3, SCN4B, FBXO28, GRSF1, RBM12, CACNA1C, NFIA, MIER2, CREB1, LIN28A, CPEB2, NMNAT1,
SEC62, PARP9, SCAI, RHOQ, SRSF1, ANKRD13B, RNF144B, TLK2, TMOD2, MFRP, FZD4, CBFA2T2, FBXW2, CDC73, DSC3, GSK3B, EBF1, RORA, DDHD1, TPD52, SIX4, BSN, AK2, RBM8A, MCTS1,
PURA, C1orf116

Gene set: hsa-miR-3145-5p
Link: http://www.targetscan.org/cgi-bin/targetscan/vert_70/targetscan.cgi?mirg=hsa-miR-3145-5p
